Organism: Homo sapiens
Source: ChEA3 tissue library, urinary
Content: genes co-expressed with the factor in samples of this tissue

Co-expressed genes (300):
MEDAG, ABCA1, TCP11L2, PTGS2, LHFPL2, HIVEP1, RPL7P25, NFKB1, SLC12A6, IL6, MMP19, PRDM1, CD55, SELE, AKAP13, TNFAIP6, IL1B, IL1RN, CMA1, GPRC5A, RPS2P44, DUOXA2, STC1, ERN1, GEM,
INHBA, IL2RA, TGFB3, ATP5MFP6, HK2, RP11-872D17.8, FAM180A, SERTAD2, ELL2, CTSG, SLAMF1, RP11-314N13.10, RP11-792A8.3, CTD-2010I16.1, THAP2, CTD-2262B20.1, ELF1, PRG4, AQP9, RP11-382A20.1, LRRFIP1, CREB3L2, GPR84, ZSWIM6, RP11-274J7.3,
CSF3, ADAMTS9, CTC-788C1.2, GS1-115G20.2, MAMLD1, BHLHE40, TPT1P10, RP11-391L3.5, CTC-287O8.1, MTND5P2, ETS1, MXD1, CCL3L3, PRDM2, MAP3K8, ERO1A, KDM7A, KLF3, BDKRB1, CNST, PLAUR, DAPP1, CYLD, OR7E115P, CTD-2562G15.2,
RP11-635N19.2, ETV6, NDUFA5P2, KMT2E, SEC24B, NKX3-1, CPA3, HMGB1P23, LRRC8C, FA2H, TNFAIP3, PPTC7, ITGAX, JTBP1, JMJD1C, GZMB, RAB5CP1, CHD2, FEM1C, CCL20, MTCO3P23, PTPRH, TNFSF8, RP11-393I2.2, SNX9,
CBLB, TIMP1, FZD10, FBXO34, RGS17P1, PTPRE, OR5B21, EP300, PIK3R5, RPS12P27, KDM3A, GPR68, RP11-1060J15.3, EBAG9P1, ADAMTS4, CD96, LYST, AC092580.2, IL1R1, AC004824.1, AC004824.2, TNIP3, MTRNR2L6, RP11-589M4.4, SLC2A1,
RPS27P16, CST7, CSGALNACT2, KLF3P1, GLIS3, IRF2, OTUD4, ZC3H12C, ICAM1, AC007327.6, RPL7P32, PMP22, ARHGAP21, DOCK9, CCL3, LIPN, GS1-124K5.12, NFATC2, PILRA, GALNT5, PDE4B, PSMA2P2, RP11-170L3.4, SSH1, IL24,
RP11-487I5.4, MTF1, RAB7A, CTD-2370N5.3, RP11-123C21.1, RNF39, RPL23AP55, SMAD3, JAML, RP11-325E14.5, RP11-512N21.1, PRRC2C, ELK3, CCSER2, P2RY10, MRPL53P1, KMT2A, TUT7, MARF1, RASD2, GTF3AP2, TET2, RPL36AP33, ELK4, GCSAML,
CEMIP2, HSPE1P28, SFRP4, AGO2, RP11-274B21.1, STAM, TPSD1, CACYBPP1, AHR, TAB2, MTRNR2L2, ARID5B, LCP2, ZCCHC2, SIGLEC6, PTPRC, MPPE1P1, RP11-82O19.2, XYLT1, AC090154.1, PRKCH, RP3-359N14.1, RNF111, ATXN7, RP11-56B16.1,
AK3P5, RP11-1113L8.6, BCL6, MTCO1P11, CTTNBP2NL, ASAP1, MTRNR2L8, RP11-638I2.10, TRBV29OR9-2, SLC43A3, SEPTIN7P1, YWHAQP6, AMPD3, CBL, NFIL3, IL10, CHSY1, CEACAM1, ZNF415P1, SSH2, PTPN12, AFF4, RAB11FIP1P1, CD44, CYP2F2P,
PLET1, IL33, ZNF597, BRWD3, SEC24A, RASSF5, PCDHGC4, SERPINB9, EIF4BP5, KLRB1, UBR4, CTC-527H23.1, SERPINB8, SIK3, FCMR, RP11-330L19.2, IL7R, TRAF1, SDCBPP1, RP11-367H5.8, RP1-128O3.5, TMOD3, SLFN5, SSXP10, RP11-562A8.1,
FGR, IL10RA, MAML2, FNIP1, AC131263.1, IKZF1, APOD, ZNF217, KRT8P34, VMP1, CTD-2017C7.3, NFKBIZ, SUMO4, RP11-14I17.1, RPL35P3, LCP1, RFFL, RP11-470B22.1, FTLP6, ETV3, CFAP161, MTCYBP3, RORA, GRAP2, FRYL,
ADGRE2, AC003080.4, FTLP14, RP11-925D8.3, DNMBP, RP11-526D8.11, SDR42E1P5, NCOA3, RP1-229K20.8, TRAV12-1, NR4A2, RP11-247I13.6, SIPA1L1, DPRXP3, SERPINB2, PTBP3, RC3H1, SATB1, ATP2B4, HECA, SLK, CDCA4P1, TNFRSF1B, SLC7A2, RPL12P11

Transcription factor: HIVEP2 (HIVEP zinc finger 2)
